# ATHB-15 (AT1G52150) (part 1 of 2)

Organism: Arabidopsis thaliana
Source: AGRIS AtRegNet

DAP-seq targets, PMID 27203113 (5382):
AT5G12190, AT1G13635, AT2G24545, LPR1, AT3G15111, EMB140, AT3G53235, AT4G19130, AT4G22380, AGO9, AT3G02750, AT5G12360, AT3G07540, SPL12, IAA16, AT3G01490, LCR54, PEPKR1, AT2G16505, AT4G28840, RMI1, UPM1, AT5G02520, AT2G24791, ARI15,
AT5G20440, CALS1, AT4G08340, AT5G65740, AT5G38780, TRM13, AT1G53440, AT3G10185, AT3G58320, EXPA21, cwINV4, MKP1, FAD2, AIRP2, PCN, PIRL7, AT1G13970, AT3G46904, HMGA, AT5G05130, AT2G44940, ILR3, CIP7, HMG1, AT1G44608,
AT2G41020, HSBP, AT2G07110, ACT4, AT4G20470, AT1G37037, AT2G15930, AT2G23142, CYP81D7, AIL5, AT5G60580, AT5G32619, FAO3, AT3G17190, GA3OX3, AT2G43490, AT2G27660, PSS1, ATP-PRT1, RABC2A, AT3G55940, NUDT2, AT5G50910, AT1G03820, AT4G14780,
MYB51, AT4G16765, AT3G19790, AT4G09890, AT1G17744, AT4G11190, IKU1, DES-1-LIKE, AT1G11608, HVA22C, AT3G28370, AT3G33058, APR1, AT2G43150, AT5G28885, AT2G36950, AT1G67785, AT1G44080, AT1G74940, AT2G32020, AT1G64800, AT4G30770, AT3G42836, AT2G44820, ENODL18,
AT4G08078, AT5G02580, KNU, emb1441, AT4G30020, BZIP27, PHT1;5, AT2G24960, AT5G42420, AT3G62000, MLO11, UMAMIT31, AT2G03930, AT2G18162, TBL45, TOM20-3, AT1G08900, AT1G32710, AT3G61240, AT5G44360, AT1G21090, AT4G12432, PSAK, AT2G04300, GLP6,
NDL2, AT1G14340, AT5G43405, NHX2, GBF4, AT5G47160, AT4G13442, AT4G15460, TCP10, AT5G03370, ABCC13, AT5G40860, AT1G71710, AT4G13030, scpl48, OPT3, AT5G59230, AT3G15650, CYP705A9, AT5G17700, AT4G34320, LHCB2.2, AT1G79620, GDU5, JAL22,
AT4G39780, DUO3, CLPX, AT5G44830, JAG, AT3G10900, AT1G20875, AT5G41120, AT3G33175, WRKY47, AT3G46840, AT2G26720, AT5G41180, CKX7, NUC, CHR42, SAHH2, AT2G38370, LRL1, AT4G29240, UGT72E2, PIP, AT5G26740, AT2G13706, PAL4,
AT4G31110, AT3G04850, AT5G15240, AT3G08762, BFN1, AT1G53050, AT5G01170, AT5G11990, SCRL4, AT5G28996, AT5G60520, AT3G50400, AT1G50630, AT2G07620, P1R1, BOP2, ACS, AT1G52857, AT2G15550, AT1G56220, Cpn60beta2, AT4G11950, AT5G46230, At17.1, LCR44,
AT5G65650, AT1G32780, AT2G14550, AT5G52720, MEE11, AT5G10210, AT5G35495, AT1G51200, LCR29, DOF6, PRA1.G2, AT3G27965, AT2G15500, AT5G22310, AT4G25600, AT4G14720, AT1G72240, AT1G22950, GSTU8, HXK1, AT5G05830, AT5G28927, AT5G42210, AT5G19015, DES1,
GALS1, AT3G33157, AT1G65280, AT4G25310, ABI4, REM1, AT5G03060, AT2G17160, AT4G14746, AT4G23090, AT5G06040, AT1G53610, AT4G34690, AT1G20740, AT3G48810, TET3, AT2G21210, BGAL5, AT5G13200, UCP2, AT2G34740, AT1G17410, AT1G23910, WAKL5, AT5G45630,
AT2G29430, AT5G64030, AT2G13274, AT2G44360, LSM3A, ATI2, AT2G15300, AT1G70770, BAM1, AT5G42640, SRF2, CML23, GMD1, AT3G56600, ERA1, AT1G15415, bZIP58, AT5G25625, AT5G20447, AT4G22214, AT5G28526, NRPB4, AT3G27590, AT3G63233, AT2G15318,
AT3G01890, AT2G02830, AT1G42530, AT1G58120, UVR8, P4H13, MSH1, CUC3, AT1G54775, AT1G66440, ATP-PRT2, AT3G44950, AXR3, AT3G27490, AT5G22875, AT3G46380, AT3G04410, AT3G43340, AT2G30700, LACS6, AT1G47950, AT2G13630, DI21, UVH3, UXS4,
LRX3, SYP112, AT3G44590, RKD3, AT1G50980, AT1G32120, AT5G18850, ATGP4, MSRB9, AT1G34520, AT5G38195, AT1G70944, DBP1, AT3G13225, NDT2, ENODL4, AT2G46308, SPL7, ACD11, AGL12, AT2G20465, AT4G25845, AT3G62336, AT5G07315, AT1G21525,
TMT1, MLO9, BBD1, PEP7, RBL10, AT3G30763, AT1G27540, LBD11, AT2G21930, BAM3, AT5G40630, AT5G23430, Cand6, AT1G18680, AT1G06980, AT5G01300, AT3G16680, AT3G45252, AT3G28855, AT5G48790, NTM1, AT2G14455, AT4G12680, ATCRT1, AGP31,
AT1G14890, AT1G64107, G6PD4, AT1G75050, AT1G49730, AT2G18670, AT5G05230, AT2G20618, AT5G42140, AT5G51390, AT2G04170, AT1G68250, AT1G76640, AT3G29830, MYB49, MYB86, AT4G36530, CKI1, ATK4, AT1G75870, AT1G60900, AT5G55896, AT3G61980, AT2G43860, RGA1,
AT4G21910, AT2G29340, AT3G10116, IAA11, AT5G18430, TIL2, AT3G47342, AT5G49710, AT2G28490, AT1G36490, AT2G10330, AT1G14780, AT1G30470, AT3G19274, AT4G18670, AT5G34820, RIP3, AT1G07300, AT3G45420, GATA16, AT3G17230, AT5G44680, STO, PUP6, PLR1,
AT3G42714, AT5G63480, AT2G43210, AT5G28928, AT3G30211, VLN2, AT1G07135, AT5G25265, AT1G47705, AT3G24465, NF-YC7, AT3G31420, AT3G44212, AT2G35470, AT2G19572, AT5G37950, AT4G22430, AT5G07610, SIK1, PCR2, AT4G13470, AT2G26160, TAFII59, AT1G52680, AT1G80470,
AT2G27460, RTFL2, AT3G46911, CLE10, KCS19, AP19, AT3G25225, EC1.1, ASD2, EXO70H7, ZIP3, AT5G40880, AT4G39130, AT3G03560, AT4G15053, AT1G77700, AT1G04720, CPN60A, LAX2, AT3G29060, AT2G14300, ACA.l, AT2G28960, LNG2, BETA-TIP,
MEB2, AT1G52750, MYB117, TBL27, AT1G23180, ATM2, AT2G15910, AT4G02005, AT2G22805, AT5G37017, FER2, AT4G20330, FBA2, UNE2, APT4, AT4G28450, AT4G37553, AT1G25530, ENODL12, AT5G66480, TH7, BGAL8, LCR50, AT4G06744, AT5G42325,
AT1G70505, AT1G42240, VPS24.2, AT5G44575, AT5G38100, KCS2, AT3G27040, AT5G07860, LHCB3, ASN3, AT5G02025, AT4G33960, AT4G39720, AT4G33040, AT3G28295, ACL, AT1G62020, TOPP9, AT1G36070, AT1G22100, AT1G51910, AGD2, AT1G52330, AT5G52150, AT3G03776,
LOH2, AT4G28890, STZ, AT4G06619, GAUT4, AT4G21323, AT5G48570, LAS, AT5G11970, AT1G20990, NADK1, CAD5, AT5G09670, ROC3, HKT1, AT1G30340, AT3G42806, AT5G36297, AT4G25150, AT3G02242, AT5G20130, AT3G01260, AT5G24200, AT4G30760, AT4G39280,
AT5G60840, PCK2, AT2G32280, AT5G28143, ERF14, AT5G43830, SIR, AT1G47340, AT5G28700, AT1G43930, AT5G57400, AT3G33064, AT1G22190, DEK1, AT1G35710, AT2G15320, AT4G20000, TCP11, AT2G06830, AT5G52530, AT3G53960, AT5G22610, AT5G01075, ATL15, AT1G05310,
AT1G14480, AT4G09950, AT3G41979, LAC10, AT1G73110, AT2G29679, TPS21, AT1G63210, AT5G65305, ERF-1, WRKY14, AT1G32390, AT1G12490, BIR1, AT5G60700, ESE3, VPS26B, AT3G05770, AT5G03345, RK2, PSK6, MDAR4, GATA26, GA1, AT2G16990,
AT1G76892, AT2G14200, CML43, AT3G21710, AT3G26630, AT5G55460, AT1G47410, AT5G44585, UMAMIT28, ChiC, AT5G64550, BPA1, AT1G44382, AT3G28480, AT2G43670, SDG2, HSFA7A, G6PD2, AT1G36445, AT2G10720, AT2G34000, AT1G30430, AT2G36680, AT2G08986, MSRB2,
DOF4.7, AT3G16930, AT5G19060, AT5G51795, AT5G23100, GAUT1, AT4G32440, AT1G52696, AT3G53820, AT5G41140, AT5G14860, AT1G20530, ADF9, AT4G33355, AT4G24880, AT1G21000, GATA5, AT3G46260, BST1, AT4G11393, AT1G24620, AT5G25920, AT3G27283, AT3G57000, TBL33,
CB5-D, AT5G39995, MIR858a, IMPA-8, AT3G18150, AT3G29800, PDF1.3, AT5G47225, CBSX3, AT5G46190, AT2G16940, AT3G13690, AT3G49220, AT2G22200, PWD, DOF2, CBP60G, AT3G12470, AT3G14250, EXO70D2, NUDT17, AT1G56060, AT3G29225, AT2G02600, PBB1,
XTH7, TIL1, AT2G46360, AT2G05820, FUC1, AT2G44578, AT4G31960, AT5G35603, LCR72, HB40, AT1G22480, AT4G17453, AT1G75717, MIR823, AT1G35830, AT2G11015, AT2G04675, MIOX5, TRS120, GA2OX4, AT2G37420, AT1G15350, AT5G38870, AT4G08347, AT3G46270,
AT5G57655, EXPA9, RTFL8, HINT 2, AT3G32966, AT3G01513, AT2G19010, AT1G79170, AT3G58390, NET1A, XLG1, AT5G65207, AT4G04130, TAF2, AT1G72210, AT4G01516, VIN3, AT3G58900, AT3G16940, DER2.2, AT5G64816, AT5G53220, PIL6, CYP72A14, AT4G01985,
AT2G14520, AT2G05410, TPPF, PnsB5, TT7, IQD12, AT4G17410, AT1G22410, AT4G05632, AT3G15300, AT1G34490, AT1G14070, RHA3B, AT1G10750, AT1G72180, AT1G31730, HEMG2, VND7, SARK, MRB1, AT3G18430, AT3G21600, BEH3, AT5G15815, PRR1,
HAI2, AT4G03950, GSTU10, AT1G10095, ABI5, RCAR1, AT5G12900, UMAMIT4, CYP38, AT1G30260, ESP1, AT4G01455, AT4G10925, MYB56, AT5G23155, CKL6, XIP1, AT3G21100, DREB1A, AT3G51057, AT2G19582, AGL17, C4H, AT2G01175, AT5G45240,
AT5G03420, MNP, AT4G28550, AT5G25800, AT5G52820, AT1G77330, AT5G38680, CEF, AAP3, NRPE3B, AT1G47370, RIP4, AtNug2, AT1G30170, AT5G28085, AT3G33139, RL2, AT1G54530, AT1G27040, AT1G61667, AT5G49420, PEN1, scpl22, AT4G35985, AT2G14000,
AT3G03828, AT4G21360, AT5G24690, IAGLU, ACR5, STY8, AT5G46900, AT5G28180, AT1G16820, AT2G30933, AT2G30220, AT5G48550, AT4G08090, SADHU10-1, AT4G06646, AT3G50695, AT1G26740, AT5G53135, AT4G19140, AT4G02540, COB, AT1G26460, AT4G34950, GH3.9, EXO70A3,
XPB1, UCNL, SPT1, AT1G23510, AT4G18300, COAD, AT2G42330, AT5G50450, AT1G76240, PUM12, AT1G66610, AT5G38710, AT5G66710, AT2G12408, AT5G67390, ERD5, AT3G11600, AT5G01210, ATCSLA09, AT4G08330, BLH1, CYP705A3, LCR5, LDA, AT3G56275,
AT1G28160, SPP, AT1G12540, AT3G27140, AT4G03695, CRLK2, DD46, AT5G25170, PSK3, CYP82C4, ATL4, AT1G23570, AT1G67530, AT5G37860, AT1G54440, AT1G14250, AT5G46720, AT2G07360, AT5G13810, AT3G26561, AT1G43280, AT5G55508, RR16, AT1G31310, AtS40-3,
AT5G09462, FLN1, AT5G64540, AT1G79130, AT5G28240, UBC5, CIPK23, AT5G02480, AT3G19370, AT1G66190, AT3G42980, BBX10, SOB5, AT3G20590, AT5G14990, AT1G70100, AT1G67365, EXPA4, AT3G20650, AT1G69680, PRP4, U2B'', EBF2, AT5G47060, AT1G60060,
AT1G02300, AT3G18779, VPS60.2, MBD13, AT3G28850, AT5G35965, AT2G11200, AT2G24160, SULTR2;1, PPD6, AT5G37732, DAW1, AT3G01740, RHL2, MBD12, RLP16, HAT14, NAC027, AT3G14520, AT4G12410, TCP4, LCR20, AT3G19530, AT3G05910, SPDS3,
AT5G49840, AT5G56430, SKOR, AT5G35935, WHY3, AT3G46470, AT3G55720, AT2G35200, AT5G53820, AT5G38760, AT2G10730, IDA, AT3G42792, CAM8, AT5G11460, AT3G56200, AT1G27671, AT5G47550, AT2G38500, NAC076, AT5G17795, AT4G17280, FUT4, RAP2.10, AT1G16858,
WCRKC2, AT4G34170, EMB2083, AT2G17150, AGL79, AT1G31100, AT3G42190, AT3G24460, TRH1, AT3G07510, RBL7, MIR167d, AT1G71200, AGP25, AT5G28660, AREB3, AT3G61920, AT1G76965, AT2G17930, AT4G27300, TPS10, AT3G15518, GATA27, ATG2, IDD11,
AT5G17600, AT2G04039, MYB63, AT1G69710, AT5G53900, AT2G37700, XSP1, AT2G04290, AT2G41890, AT1G22670, NAC060, TET14, SNM1, DIP2, AT5G49040, AT5G43390, MSL5, AT5G10800, AT5G05657, AT1G29000, RIN13, CPL1, AT3G19895, AT1G70030, AT4G19160,
AT5G51950, CNGC1, AT5G57391, TCP5, AT2G14900, AT3G54800, AT3G29120, AT2G10600, AT5G06380, AT3G29560, AT1G28304, AT3G29720, XERICO, AT1G67130, AT2G23067, SHY2, AT2G41670, AT1G60200, MBP2, AT4G08345, AT3G14820, ZFP3, AT1G11700, AT4G35837, NF-YB12,
AT3G32047, MC4, AT4G20362, PEPR2, XEG113, RHC2A, AT1G31550, AT4G04693, AT2G13146, AT4G28180, AT4G29310, BGLU11, AT5G39850, MPK9, WOX2, AT3G21940, AT2G07420, AT1G30280, AGK2, AT2G10237, AT1G03260, AT2G07540, AT3G42233, AT3G54760, ATCS,
AT2G40120, AT2G20463, AT1G23710, AT3G62097, AT4G12640, AT1G29465, AT5G49760, AT4G02715, J8, AT2G29654, AT3G07425, AT1G44180, AT4G29710, AT5G35605, GlcNAc1pUT2, AT4G30450, AT2G02840, AT2G23720, AT1G06720, AT3G23190, AT1G20030, LOG6, AT4G37950, AT5G55270, AT3G57630,
AT2G13710, WAK3, RALFL22, HAI3, AT5G37330, AT2G21110, IRT1, AT1G69430, AT3G59765, AT1G47946, AT4G33600, OFP7, AT3G22040, AT5G38720, NST1, AT4G26550, AT1G37010, AT1G30080, AT5G62760, AT1G31720, AT3G42450, SEC1B, AT1G21050, AT3G30250, AT4G18570,
AT1G67580, AT3G28560, AT5G07940, AT1G23340, AT3G62460, ENODL1, AT3G03060, AT4G16060, AT5G59305, AUX1, EMF1, AT1G35537, SIP3, FRS9, AT4G21215, AT3G17920, CSLC5, LOG7, TTL1, AT1G19600, AT1G23100, AT5G55040, POB1, AT2G23300, AT2G13145,
AT2G20400, MAD1, AT1G20691, GSTT2, AT3G50337, PPOX, AT2G43590, AT2G35290, AT3G51010, BETA-VPE, AT4G04296, CYP86A7, ARAD2, AT1G55690, AT3G26240, AT5G39530, RAP2.6, AT3G53680, RGF7, AT3G59415, AT1G56080, AT5G47510, AT5G35344, AT2G07744, AT1G28070,
AT2G21300, AT5G55350, AT2G07160, AT5G26330, AT5G45320, BGAL1, AT5G26130, C/VIF1, HDG8, AT4G04730, CBL9, AT3G08490, AT2G27180, BCCP2, AT1G28190, AT3G58210, AT1G33680, RR24, ORC5, AT5G43455, AT5G28200, PPX2, ARR4, AT3G24680, AT5G06270,
HDK, AT2G28540, AT2G19710, SHT, AT2G04100, AT5G04347, PIP5K1, AT4G14290, AT5G64341, AT1G36915, AT3G23750, AT4G25672, AT1G03100, DMS11, RDM4, AT1G18950, AT1G64620, AT1G60095, AT3G63095, AT5G12260, AT1G36200, AT4G14135, TDT, ZPR2, SDE3,
AT3G25950, CLC2, AT5G42200, AT5G62210, AT1G10110, AT3G62220, AT4G26650, PME61, SEC8, AT2G40435, AT1G43765, AT2G11420, AT3G60110, EBS5, AT5G14850, AtMYB103, AT4G20230, SCRL15, AT5G14690, AT3G14185, LCR36, MYB110, AT5G40981, AT1G38460, AT3G07320,
PAP23, TRFL9, AT1G63960, AT1G51990, AT3G20690, AT1G62660, AT3G57157, emb1967, AT4G02830, AT1G15560, MIR165a, VAMP725, SUC1, LCR49, AT3G60560, MYB84, 5PTase12, AT2G43890, AT3G43820, AT2G14630, AT3G43352, AT2G19390, AT5G64180, AT4G07736, AT2G21895,
AT5G26590, MYB122, TBL20, AT1G36950, AT5G42591, AT3G47610, AT1G05650, AT1G33700, RIC6, MAPKKK15, AT5G07630, AT3G25805, AT5G12220, PIP5K2, PIP2B, AT4G33080, AT5G45120, IRX12, AT5G54130, AT2G39960, AT1G64530, AT4G21745, AT3G54290, CHY1, TCP-1,
AT1G17620, AT4G09440, MPK20, AT3G11964, AT1G04171, AT2G07290, AT5G24220, DEG1, AATP1, AT3G09960, AT2G35765, AT3G15980, HAT3, AT3G13510, CYP705A12, AT1G80520, SAC3A, AT5G57565, AT1G19710, AT3G55870, MYB9, GulLO3, TDP1, AT1G35663, UCH1,
AT4G17810, AT5G52890, MIR393b, AT5G56160, AT2G20060, AT1G14240, GLIP7, CYP79F1, CID9, AT3G43153, AT4G38490, AT3G16600, AT3G50640, AT2G03370, CYP705A33, AT4G39860, ZAC, MDO1, AT1G50140, AT3G27970, AT5G44010, AT4G23840, AT1G09880, AT5G28935, BCA3,
AT3G63320, AT4G02660, AT3G44870, AT1G21320, AT3G26140, SWI3B, AT3G07570, AT5G57710, AT5G02640, GSTU26, AT4G26810, AT1G58060, DUT1, AT1G08170, AT1G58602, ACA2, MIR396b, TCP12, AT3G19810, FLP, AT1G72430, AST91, RGLG4, sks11, FRS10,
AT1G28410, LCR3, AT5G54530, IQD30, AT3G23200, AT5G57123, MYB57, AT3G26147, RHL1, AT5G20100, AT1G35320, AGP1, TBL18, AT3G43230, ABC4, AT5G65340, AT5G65240, UGT74F2, AT4G20730, emb1129, HAP8, AT5G46840, AT3G29680, AT5G67350, AT1G51350,
AT5G02460, AT2G47670, IDH-V, SGT1B, NAC007, AAP8, AT4G28920, IQD23, AT1G12423, DECOY, PGM3, AT4G15140, AT5G37440, PGSIP3, RR23, AT1G18900, TOM40, MPK2, AT5G49200, AT3G42410, AT5G55660, AT5G21940, AT1G12244, ETFQO, AT1G36030,
AAP7, BAP1, TCP14, AT1G41720, AT2G33620, AT1G59970, DABB1, CHR11, KAN3, AT1G09170, AT1G36520, AT4G12450, CUL4, RAB7B, GRP17, AT3G58795, AT1G03590, AT3G50520, TIFY7, AtCDC48B, AT1G19420, AT4G22592, AT2G10020, AT2G16340, MCA2,
PSY1R, AT2G25190, AT3G42600, AT1G43140, NRT2:1, AT2G01690, AT3G54925, MIF1, BLOS2, CPSRP54, AT4G21630, KNAT2, emb1796, LCR22, AT5G01070, AT3G04930, AT3G18280, AT1G63220, CRK25, NRT1.5, FOLK, AT5G32850, FT, AT3G29205, GSTU27,
AT3G29260, AT3G51670, AT2G15770, CESA1, AT3G13980, EME1B, AT3G10470, WIP3, AT5G59930, AT1G03010, TMKL1, RLK1, AT2G10740, AT1G37933, AT2G01810, AT5G24480, AT3G42220, MEE62, EMB269, AT3G45120, AT4G21580, RPS5B, AT3G60610, AT3G26100, AT1G52490,
AT5G19250, CYSD1, KRP2, AT2G45820, AT1G24062, GCS1, AT4G39830, AT1G23700, AT2G05590, AT4G26310, ARG1, FUS6, EHB1, PGA4, AT1G20880, AT1G51402, NACA2, ACA8, AT5G29629, AT1G68280, TOE3, AT3G18190, UBP19, AT4G01703, MYB55,
NRAMP1, AT5G11490, AT1G23690, BSL1, AT4G27640, AT1G70620, AT4G05470, AT1G52325, AT4G33490, AT1G73380, AT2G37440, AT1G61890, AT1G49032, AT2G44040, EXL2, TPS8, ARPC1A, RLP44, PDX1.2, EXP26, ENODL8, IRX9-L, G2484-1, CYP706A7, NTT,
AT2G16586, ATCAD4, J2, AT5G11810, AT1G57700, AT2G40390, BCB, Hop1, AT2G16230, AT5G60460, bZIP52, AOX1A, AT3G47670, AT1G26815, AT1G03150, HRS1, AT3G19100, AT2G23090, TET5, AT3G51150, AT2G12230, RLP9, PSI-P, AT1G67510, GRF5,
AT1G16210, AT1G48590, RALFL20, SCRL18, AT5G37150, AT3G61820, AT4G32110, AT2G43580, BLH4, AT1G50930, AT5G02990, AT1G69900, CRY1, AT2G40200, MSH3, AT5G19473, AT1G31710, AGL21, FLA12, AT5G33406, AT5G35111, CKX1, AT1G19190, AT1G62530, AT2G36330,
sks4, AT3G66654, ASY1, AT3G23840, BOU, AT5G10190, MIR863, AT5G23610, AT1G20180, AT5G30584, MSI3, AT5G49301, AT1G08035, AT4G14980, AT2G39320, AT3G30685, PAO5, FLN2, ABCA6, AT5G19640, IAA9, DRIP2, MYB98, RALF1, AT4G19970,
TCP20, LTP4, AT4G36180, DEG3, SRD2, RD22, HEMD, AT4G11570, AT1G23201, GAD4, AT1G27220, AT2G34150, AT1G42620, AT2G03500, AT3G31365, GATA20, AT2G13463, AT3G54790, AT2G10270, SHI, AT2G30925, AT1G51860, AT4G39170, TPK4, LACS9,
AT3G12915, AT2G46900, IAA28, AT1G20230, AT1G35220, AT1G52670, AT5G53486, MYB46, AT4G10290, AT5G61865, AT2G12660, AT3G57420, AT3G59845, AT4G19780, WRKY17, AT2G31902, AT3G29572, AT4G22560, AT4G31030, AT1G19560, AT5G61140, AT2G43465, SFP1, AT5G62580, CHX4,
AT4G03420, AP1, AT1G63920, XTH30, AT3G21960, AT4G18380, AT1G14730, ABCG37, AT1G68200, AT1G30310, PRN, GONST3, AT2G34670, AT5G42320, CHR38, AT5G49440, AT5G06550, AT2G40700, AT1G12120, AT1G21590, AT3G15605, AT2G14930, AT3G25590, EICBP.B, AT5G37550,
AT3G22250, AT2G39520, AT1G73660, AT2G25150, CYP71B37, IRX9, FLA18, AT3G16750, AT3G59470, AT3G44830, AT4G39580, AT5G33270, AT1G15640, AT5G22560, AT3G01950, SCN1, AT5G47970, AT5G11600, CIP111, NF-YC3, BRH1, AT4G32860, AT5G06260, AT2G18770, AT3G50730,
GATA11, AGP4, AT5G46490, RUL1, GA2OX2, AT3G27400, AT1G68600, FUT11, AT2G03940, AT2G41610, ROC1, AT2G06240, AT3G29070, AT2G24693, FdC2, RAN4, RTFL18, AGL44, EDS16, NAF1, AT2G19880, PTAC2, AT3G43835, AT1G11370, AT1G28390,
LCR7, AT1G49900, AT4G13215, AT1G69730, AT5G46120, AT1G28590, AT2G33960, AT5G09460, AT3G06000, AT3G07660, AT1G77600, AT3G06962, FMA, PROT2, AT1G45163, AT4G05150, AT4G30670, PGM, SLD5, AT3G06570, EM1, AT1G04680, CYP71B38, AT5G63930, AT4G13730,
CHX21, AT1G43766, AT1G34050, AT5G07215, RALFL7, SWEET11, AT1G31850, AT5G11325, AT3G29175, AT4G23432, AT1G11730, ELF5A-1, AT5G54569, AT2G28410, RTFL6, AT4G17440, AT3G12910, AT1G28570, AT1G75530, AT4G01960, LBD9, AT1G20480, AGP24, TO1, AT1G51030,
mtLPD1, AT5G65480, AT3G43880, LTP3, AT2G29220, AT3G07340, OXP1, AT2G24230, SRF6, AT5G28000, MSRB4, AT2G14500, SPDS2, AT4G03965, AT5G42280, PAA1, AT3G42115, AT3G49020, COPT1, AT2G23020, AT5G52710, AT1G55390, SRS7, AT3G63210, ATM1,
AT2G28315, PLDGAMMA1, AT5G65180, AT5G16567, AT2G32750, UMAMIT25, AT1G53980, AT5G18260, ZIP2, AT1G54980, EMB2761, AT2G03821, AZG2, AT5G09240, AT5G34859, AT5G64342, PUX2, AT3G28923, ALE2, cpHsc70-2, POP1, WRKY19, PUB39, AT1G35330, SDH7,
AT3G07460, AT1G14960, UMAMIT11, AT2G40530, TPS03, BAG2, AT5G26790, FQR1, AT4G03824, AT5G03140, HB-7, AT2G25370, IPS1, HP6, AT3G57400, AT2G33220, RAP2.9, AT4G06530, AT5G49370, AT1G21326, AT5G66240, AT3G12340, AT5G48350, AT3G27325, AT2G04495,
WRKY67, MIR168a, AT1G78400, AT1G76405, AT3G45810, AT5G01200, RGF9, AT2G37230, AT2G28220, AT2G13640, AGL62, AT5G62950, AT1G55450, AT1G18265, ARSK1, RTM2, AT1G31780, AT3G60910, EML4, AT2G36240, AT1G23940, AT5G45095, AT1G52190, AT2G06810, IAA13,
AT5G64650, FAF4, AT4G17660, ELP1, GCT, STI, AT5G11000, AT2G33550, AT3G06090, AT1G76050, AT1G47610, ALDH3H1, AT1G23960, AT5G05910, GAUT11, AT4G14650, AT1G30930, AT5G06730, AT5G32037, NAC012, SAH7, AT5G40310, AT4G02160, SDH1-1, AT5G47530,
ATERDJ2A, AT1G31319, EXPA17, MDP40, HB-1, AT1G49975, PA200, AT2G27935, ZPR3, AT4G11210, AT1G04684, AT4G24950, AT1G24440, AT3G13370, AT1G76010, AT1G11090, AT4G26701, NAI1, WNK1, AT4G06572, ROC5, APK1A, AT3G59370, AT5G07620, MIR776,
BBX21, HD2B, SVP, ARA4, AT4G36750, TSF, BGLU47, MIR822, AT1G65170, AT2G41930, AT1G80120, AT2G11870, AT1G36510, AT3G06970, AT5G57126, AT1G72420, GSTF12, AT1G26470, AT5G11570, AT5G07685, DPA4, MIR869, AT1G50590, ALDH11A3, ACA7,
NRPA1, AT1G65920, AT2G19160, MYB25, FAB1B, AT2G05910, AT1G17200, AT1G36730, LINC1, HDG11, AT5G08305, AT3G58193, TUF, OPT1, AT1G64340, AT2G39420, AT1G64540, AT5G03510, PROPEP6, AT2G34010, HDA15, AT4G09860, Hsp81.4, CYP84A4, AT5G09280,
AT3G52210, SUMO3, AT5G52450, HSL1, AT2G11370, AT3G11830, AT3G22920, HB-2, AT5G54520, AT5G62970, AT5G13250, SERK2, AT1G35461, AT3G58090, LCR28, AT5G10950, AT1G48745, AT3G25210, AT1G52070, AT1G33607, AT2G30480, AT5G30628, WIN2, AT4G18282, AT1G48330,
AT5G56200, AT4G33770, FKD1, AT4G19980, FDH, MIR164c, EDA24, IDL4, EXPA25, AT2G10110, XRCC2, AT5G52650, AtIPCS2, LOV1, AT4G37510, AT4G36268, AT2G21760, AT1G60010, AT4G29276, AT5G51590, HUB2, AT3G45630, AT4G27850, OFP8, MYB112,
AT5G17080, EXLB1, AT1G51540, NAC053, AT2G24330, AT4G15700, AT1G48090, AT1G48970, AT5G57785, BPEp, STP11, AT2G36040, TBL11, AGL91, CCB4, ECT8, AT5G04386, TAF5, AT4G17260, AT3G60790, AT4G09070, AT3G33124, AT2G18890, AT2G25482, AT5G28870,
AT1G01500, AT1G31175, CRF3, ARGAH1, AT2G05750, AT3G52765, AT2G19100, CYCP4;1, AT3G19080, AT5G52065, AT5G59540, AT1G05140, AT1G54200, AT5G31804, AT3G29520, AT5G40520, MP, IDL1, AT5G07760, AT1G48400, APC6, AT1G64405, XRN2, GH3.17, AT4G22580,
AT4G02750, AT1G35170, AT1G71235, AT5G56530, ROPGAP3, RUP1, RLP32, DIS2, HMA4, AT3G44326, AT1G42980, AT2G44220, AT4G29770, AT4G23680, AT2G06960, AT2G21630, CHX17, AT4G05587, CYP705A30, CRF1, AT5G32440, AT1G28323, TKL, AT2G41270, AT4G23080,
AT2G41710, AT1G22110, PMEI1, SCL1, AT2G11210, ACR1, AT4G02480, AT1G44000, AT4G33985, SWEET8, AT5G19720, AT2G12470, EMB1467, AT1G03070, SAM-2, AT5G18550, PLL5, AT4G08655, AT1G21630, AT5G64343, AT1G26930, AT2G24950, AT2G37960, AT2G07100, UGT85A2,
AT1G73600, AT1G52700, AT3G60647, AT3G51950, AT5G01320, AT3G23620, AT1G75760, TBL41, LBD25, AT2G04210, AT2G28200, AT5G25615, AT1G77290, AT2G28580, AT1G26270, GDH1, AT3G43510, AT3G30187, BRU6, PMSR2, AT4G27580, AT5G36240, MEE23, AT5G07080, AT5G61660,
AT3G45275, CNGC12, AT1G71870, AT5G52840, KNAT4, AT2G35945, AT1G61840, AT1G11340, OXS2, AT3G10120, AT4G16400, ATX1, AT4G27654, AT1G21930, AT2G19890, AT3G49510, AT2G31520, AT1G44770, AT5G52882, AT4G04745, AT5G48830, AT3G29220, AT1G35745, ZPR4, AT5G29624,
P5CS1, TRB1, AT4G06571, ETT, AT5G61330, AT4G11300, AT1G63230, PTAC12, MYB42, NAC032, AT1G32975, AT4G03305, HCF136, CRK36, ABCB9, MTPA1, CSLA10, AT4G04635, AT5G40690, DGK3, LEP, GBF1, MIR166f, AT5G09480, HAT22,
AT3G16350, EXPB1, AT1G25886, AT2G39620, AT3G08840, AT4G11810, SOL1, PAPP2C, AT5G66455, GPT1, SKP1, FUS9, AT3G28350, AT1G79080, ABCA2, AT5G45280, AT1G47980, AT1G51890, GSL04, AT2G02680, EXPA1, LBD7, AT5G59100, AT2G22080, AT3G11402,
SMT1, SK13, TBL43, AT1G27110, AT4G01515, AT1G54680, G6PD5, ALY2, AT2G16980, AT5G60470, AT5G19590, AT5G61240, XTH26, PAE1, AT2G03110, AT1G73130, URH1, CYCA1;2, CESA2, AT4G08110, AT2G24205, AT1G67455, AT4G17960, AT3G05685, ARF14,
AT3G45110, AT5G55140, CYP96A4, AT5G15780, AT5G47690, AT1G11710, EMB3120, MLO14, AT2G39000, AT5G50012, AT1G11482, ADPG1, NAC074, AT1G42590, AT1G36740, AT4G09647, AT2G46670, TGA9, AT1G35625, TBL14, AT2G19180, MYB40, ATG8E, AT5G54450, AT4G29750,
AT1G62935, AT4G32060, LON4, HDA7, AT4G34332, AT5G22990, AT2G40630, ETR2, LACS2, AT2G05647, AT5G59210, KING1, AT1G10490, PHB3, RLP42, CYP735A2, AT2G38465, MLO3, AT1G19430, CIPK22, AT2G19350, ENODL10, AT4G39880, SPT, AT1G72510,
MIR156e, IPT5, AFH14, AT3G09310, MIR160a, NAP, AT4G17000, RR22, AT4G36090, PDE337, FD3, PEN2, AT5G34602, PUM4, AT4G05080, AT5G08505, GSTU20, AT5G28937, AT1G07470, AT4G34975, VFB2, AT1G30240, AT1G67855, AT4G16230, FLA2,
CYP71A14, AT1G69350, KRP6, AT5G02690, NST-K1, HTA2, AT2G03350, AT5G24155, AT5G03320, LCR6, AT1G55380, ACO1, AT5G01710, LBD1, PIP1A, NAC061, HAF01, AT1G23220, AT5G28515, AT3G21295, ATERDJ3A, AT5G08520, CIA2, AT2G28671, MAT3,
AT5G15070, AT4G02190, AT3G29634, AT3G27640, AT5G17580, AT3G33081, AT4G12790, AT1G31150, AT5G66060, AT3G10970, AT2G31930, AT2G26210, KOR2, CYCD3;2, AT5G33415, AT5G05330, AT1G64590, AT2G42650, LHCB2.1, VSR6, AT3G48185, HB17, AT3G56740, SCPL7, AT3G03230,
AT1G63080, AT3G16590, RRP41L, AT5G60670, AT4G29650, MUG1, AT1G23330, AT3G22968, AL1, AT4G04392, AT5G39200, AT2G03330, AT1G27000, OFP13, UBP18, AT3G43730, XTH6, AT1G03920, TTL4, AT4G06674, AT5G60142, UNE6, CHLM, AT4G16040, AT3G43573,
ACT12, AT3G11690, AT5G42232, AT3G01015, AT5G44820, UBC17, CSLB06, AT1G33850, AT2G05510, AT1G11300, AT1G36927, AT1G70380, CRK4, AT5G38380, AT2G10256, AT3G50050, E12A11, AT1G22490, CLE21, KINESIN-13A, AT2G10965, PAP8, AT2G42480, AT1G54217, AT2G22030,
EHD2, CEP3, EXL3, AT2G13115, SEP4, MYB83, AT1G49700, DML3, AT5G56050, AT1G09010, AT3G23540, AT5G08650, PLDALPHA3, AT3G06600, AT4G07586, AT2G11830, ASY2, TBL25, emb1381, DRT100, HMA2, AT1G45545, AT1G42440, AT1G13830, AT3G14560,
P40, AT3G31312, AT4G35110, EPF2, PRE1, AT3G24250, PP2-A3, AT1G65985, AT4G14301, TFL2, AT1G61660, AT1G75860, AT4G19520, PUM15, AT2G06020, AT1G21440, AT5G10160, NHL3, AT1G58040, CORI3, LLG3, SYP41, AT3G30110, SWEET12, AT3G51400,
AT2G14605, TRY, RBL3, MLP328, AT2G11140, BCA5, CNGC3, AT3G23245, AT5G46730, AT2G06400, ACS7, AT1G77020, UMAMIT12, BGLU40, LBD37, NF-YA5, AT1G59800, FRS1, AT5G48370, GHS1, AT2G16290, AT2G03690, IMPL2, TMM, AT2G32315,
ARV2, AT2G01600, AT1G52140, AT4G18340, AT2G47740, OCT1, PSEUDOSRKA, YUC8, HR2, AT1G69890, AT2G33780, AT3G52050, AT3G32310, FH6, PHE1, AT3G24100, AT1G18440, PUCHI, AT1G10657, AT4G23730, AT3G30345, CRK5, RIC4, WLIM2a, NAC066,
AT3G58030, AT5G28400, GALK, AT4G16835, GGH2, AT1G02470, AT5G44900, AT4G39700, HKL1, AT5G23180, PIRL8, AT2G07710, TRM11, AT4G20840, AT3G28440, AT3G02430, AT1G11670, AT1G20540, ATCTH, AT2G38840, AT5G14840, ZPR1, AGP5, CGLD27, AT4G02000,
AT4G25680, AT1G55604, VPS9B, PDLP6, AT2G01330, GATL6, CCT, DREB26, AT4G38215, AT3G12965, AT5G33070, LOG1, PFA-DSP1, AT1G64195, AT5G20890, BNQ2, YAK1, IAA7, AT5G41900, ABCG18, AT1G51320, BGAL12, AT5G40340, STL2P, AT1G02670,
AT1G05330, AT2G02835, AT5G19090, AT3G47400, AT4G04313, AT1G79910, AT2G39210, AT4G38080, PAP10, AT5G25310, AT3G07400, AT3G18777, AT5G57150, PDV1, AT5G44572, AT5G54585, AT3G21670, AT2G24620, AT5G61345, AT2G04045, AT3G43840, AT1G73170, AT5G24010, AT1G16635, AT4G39600,
AT1G07520, UGT73C7, AT5G60820, DiT1, AT1G05270, LPR2, AT5G01850, AT4G22770, AT3G50665, AT1G62305, AT1G27213, AT5G63740, AT5G23170, AT1G23980, AT1G35640, AT3G29240, WAG1, AT1G68490, AAPT2, AT5G01090, AT5G58160, SHM2, PABN1, LHT1, AT4G13245,
AT3G04180, AT3G16660, AT5G35775, BRM, VAMP712, PRK4, AT1G28447, AT5G59760, AT4G13110, OEP16-1, AT5G28190, AT3G44060, AT3G01472, AT2G29180, AT1G37603, AT1G12530, AT1G08270, AT1G32160, AT5G15140, MOS11, ASHR2, AT1G76600, AT5G18310, AT4G13266, AT5G08400,
WRKY21, ZW2, HAT2, LURP1, PGSIP7, AT1G27200, AT5G03660, PRB1, SCE1, AT5G24570, AT5G23890, AT5G65575, PUX3, AT4G08160, AT2G24530, CYP71B27, WNK3, AT5G40510, LSH8, GRP23, AT5G27895, AT5G11750, AT1G32670, AT5G46780, AT4G00600,
AT1G55915, AT5G37310, GAE6, AT5G12323, AT4G09012, AT2G34185, AT5G25290, AT3G13686, AT4G27480, PIRL5, AT3G62780, DCL1, AT2G46890, AT1G58122, ATM, ENODL21, AT3G44780, AT3G20150, AT1G12380, AT1G78880, AT1G30320, AT4G18420, AT4G08134, LTP, BOP1,
GSTU3, AT2G20210, AT5G28570, NTL, AT3G28580, AT5G37620, AT1G36330, MYB15, SULTR4;2, AT2G35750, AT1G70885, LBD18, AT1G48960, AT1G68920, CWINV5, EFE, LSU3, NRAMP2, AT3G29618, EXL7, UTR1, MIR169d, ATHB13, AT5G19680, AT3G62510
